PD227501
Homo sapiens, Probes & Drugs

Targets (7):
- ALDH1A1 (aldehyde dehydrogenase 1 family member A1): biochemical pActivity 5.5
- CYP1A2 (cytochrome P450 family 1 subfamily A member 2): biochemical pActivity 5.05
- CYP2C19 (cytochrome P450 family 2 subfamily C member 19): biochemical pActivity 5.1
- CYP2C9 (cytochrome P450 family 2 subfamily C member 9): biochemical pActivity 4.95
- FFP: biochemical pActivity 4.96
- GAA (alpha glucosidase): biochemical pActivity 6.15
- HPGD (15-hydroxyprostaglandin dehydrogenase): biochemical pActivity 5.45
